SMYD1 (Homo sapiens): relations recorded in curated interaction databases

SMYD1 interacts with ADSS2 (IntAct/BioGRID) [PMID 23455924, 24981860, 28514442, 33961781]; ARID5A (IntAct/BioGRID) [PMID 32296183]; BACH2 (IntAct/BioGRID) [PMID 32296183]; BHLHE40 (IntAct/BioGRID) [PMID 25416956, 29892012, 31515488, 32296183]; C11orf16 (IntAct/BioGRID) [PMID 23455924]; CAPNS1 (IntAct/BioGRID) [PMID 24981860]; CBX3 (IntAct/BioGRID) [PMID 24981860]; CCDC33 (BioGRID) [PMID 32296183]; CFAP263 (IntAct/BioGRID) [PMID 23455924]; CFAP68 (IntAct/BioGRID) [PMID 32296183]; CFTR (IntAct) [PMID 35156780]; CHCHD2P9 (IntAct) [PMID 24981860]; CIMIP2A (IntAct/BioGRID) [PMID 32296183]; DISC1 (IntAct/BioGRID) [PMID 32296183]; DVL1 (BioGRID) [PMID 32296183]; FAM204A (IntAct/BioGRID) [PMID 23455924, 32296183]; FAM83A (IntAct/BioGRID) [PMID 32296183]; FAM86C1P (IntAct/BioGRID) [PMID 32296183]; H3-5 (IntAct/BioGRID) [PMID 23455924]; HDAC2 (HPRD) [PMID 11923873]; HDAC3 (HPRD) [PMID 11923873]; HDHD3 (IntAct/BioGRID) [PMID 32296183]; HMG20A (IntAct/BioGRID) [PMID 32296183]; HOMEZ (IntAct/BioGRID) [PMID 25416956, 29892012, 31515488, 32296183]; KIF16B (IntAct/BioGRID) [PMID 32296183].
SMYD1 interacts with KRT35 (IntAct/BioGRID) [PMID 32296183]; LENG8 (IntAct/BioGRID) [PMID 23455924]; MDFI (IntAct/BioGRID) [PMID 32296183]; MEOX2 (BioGRID) [PMID 32296183]; MYH7B (IntAct/BioGRID) [PMID 23455924, 32296183]; NACA (HPRD) [PMID 12011100]; NEFL (IntAct/BioGRID) [PMID 32296183]; OGDHL (IntAct/BioGRID) [PMID 23455924]; PATZ1 (IntAct/BioGRID) [PMID 32296183]; PCNA (IntAct) [PMID 26030842]; POU2AF2 (IntAct/BioGRID) [PMID 23455924]; POU6F2 (IntAct/BioGRID) [PMID 32296183]; PRR22 (BioGRID) [PMID 32296183]; RBM4B (IntAct/BioGRID) [PMID 23455924]; RSPH6A (IntAct/BioGRID) [PMID 32296183]; RUSC1 (IntAct/BioGRID) [PMID 32296183]; SARNP (IntAct/BioGRID) [PMID 24981860]; SCRN3 (IntAct/BioGRID) [PMID 28514442, 33961781]; SLIRP (BioGRID) [PMID 33961781]; SMPX (BioGRID) [PMID 24981860]; SMYD3 (IntAct/BioGRID) [PMID 24981860]; SNX11 (IntAct/BioGRID) [PMID 32296183]; SPAG8 (IntAct/BioGRID) [PMID 32296183]; SPSB3 (IntAct/BioGRID) [PMID 28514442, 33961781]; TBRG1 (IntAct/BioGRID) [PMID 32296183].
SMYD1 interacts with TTC33 (IntAct/BioGRID) [PMID 23455924]; TUBA1B (IntAct/BioGRID) [PMID 24981860]; USP54 (IntAct/BioGRID) [PMID 32296183]; UTP14A (IntAct/BioGRID) [PMID 23455924, 32296183]; WDR77 (IntAct/BioGRID) [PMID 23455924]; ZBTB3 (IntAct/BioGRID) [PMID 32296183]; ZBTB44 (IntAct/BioGRID) [PMID 25416956, 29892012, 31515488].